Organism: Canis lupus familiaris
Source: Gene Ontology annotations
Aspect: biological process
Evidence codes: IEA electronic annotation

Genes annotated directly (1):
- EPHA4 (EPH receptor A4): involved in, IEA

Further genes annotated to more specific terms (6):
- RTN4 (reticulon 4)
- EPHB2 (EPH receptor B2)
- ARHGAP35 (Rho GTPase activating protein 35)
- CDK5R1 (cyclin dependent kinase 5 regulatory subunit 1)
- CRTAC1 (cartilage acidic protein 1)
- EPHB3 (EPH receptor B3)

GO term: neuron projection fasciculation
The collection of neuronal projections into a bundle of rods, known as a fascicle.
Identifier: GO:0106030
Parent terms: is a neuron projection development
Child terms with annotated genes: axonal fasciculation (7)
